Organism: Xenopus tropicalis
Source: Gene Ontology annotations
Aspect: molecular function
Evidence codes: IBA biological aspect of ancestor

Genes annotated directly (1):
- abca1 (ATP binding cassette subfamily A member 1): enables, IBA

GO term: phosphatidylcholine floppase activity
Catalysis of the movement of phosphatidylcholine from the cytosolic to the exoplasmic leaflet of a membrane, using energy from the hydrolysis of ATP.
Identifier: GO:0090554
Synonyms: phosphatidylcholine floppase activity (cytosolic to exoplasmic leaflet)
Parent terms: is a phosphatidylcholine intramembrane carrier activity; is a floppase activity
